OXA1L
Homo sapiens, miEAA, NPInter mature

microRNAs (84):
- hsa-miR-106b-3p
- hsa-miR-4297
- hsa-miR-507
- hsa-miR-20a-3p
- hsa-miR-98-5p
- hsa-miR-1204
- hsa-miR-512-3p
- hsa-miR-1229-3p
- hsa-miR-323a-3p
- hsa-miR-3140-3p
- hsa-miR-3065-3p
- hsa-miR-219a-5p
- hsa-miR-545-3p
- hsa-miR-4500
- hsa-miR-450b-3p
- hsa-miR-3157-5p
- hsa-miR-557
- hsa-miR-17-3p
- hsa-miR-4265
- hsa-miR-103a-2-5p
- hsa-miR-505-3p
- hsa-miR-149-3p
- hsa-miR-3137
- hsa-miR-127-3p
- hsa-miR-20b-3p
- hsa-miR-501-3p
- hsa-miR-767-3p
- hsa-miR-3151-5p
- hsa-miR-196a-3p
- hsa-miR-5195-3p
- hsa-miR-655-3p
- hsa-miR-196b-3p
- hsa-miR-4296
- hsa-miR-587
- hsa-miR-30b-3p
- hsa-miR-301b-3p
- hsa-miR-526b-3p
- hsa-miR-382-3p
- hsa-miR-1275
- hsa-miR-3183
- hsa-miR-2054
- hsa-miR-134-5p
- hsa-miR-514b-3p
- hsa-miR-4312
- hsa-miR-100-5p
- hsa-miR-181a-2-3p
- hsa-miR-637
- hsa-miR-627-5p
- hsa-miR-647
- hsa-miR-4307
- hsa-miR-1301-3p
- hsa-miR-93-3p
- hsa-miR-671-3p
- hsa-miR-616-3p
- hsa-miR-145-3p
- hsa-miR-875-3p
- hsa-miR-1299
- hsa-miR-638
- hsa-miR-106a-3p
- hsa-miR-595
- hsa-miR-514a-3p
- hsa-miR-643
- hsa-miR-449b-3p
- hsa-miR-1184
- hsa-miR-3197
- hsa-miR-1976
- hsa-miR-1290
- hsa-miR-1228-3p
- hsa-miR-519d-3p
- hsa-miR-7-2-3p
- hsa-miR-100-3p
- hsa-miR-9-3p
- hsa-miR-143-3p
- hsa-miR-519c-3p
- hsa-miR-296-3p
- hsa-miR-4288
- hsa-miR-493-3p
- hsa-miR-485-3p
- hsa-miR-4458
- hsa-miR-3118
- hsa-miR-769-3p
- hsa-miR-3128
- hsa-miR-4322
- hsa-miR-449a
